# amelogenesis imperfecta type 1G

Organism: Xenopus laevis
Source: Alliance of Genome Resources disease annotations
Evidence codes: IEA electronic annotation

An amelogenesis imperfecta that has material basis in homozygous or compound heterozygous mutation in the FAM20A gene on chromosome 17q24.

Associated genes (4):
- fam20a.2.L (family with sequence similarity 20 member A gene 2 L homeolog): implicated via orthology, IEA based on FAM20A (Hsa)
- fam20a.2.S (family with sequence similarity 20 member A gene 2 S homeolog): implicated via orthology, IEA based on FAM20A (Hsa)
- fam20a.L (family with sequence similarity 20 member A L homeolog): implicated via orthology, IEA based on FAM20A (Hsa)
- fam20a.S (family with sequence similarity 20 member A S homeolog): implicated via orthology, IEA based on FAM20A (Hsa)

Identifier: DOID:0110066
Synonyms: absent enamel, nephrocalcinosis and apparently normal calcium metabolism; AI1G; AIGFS; amelogenesis imperfecta and gingival fibromatosis syndrome; amelogenesis imperfecta, hypoplastic, with nephrocalcinosis; amelogenesis imperfecta-nephrocalcinosis
Parent terms: is a autosomal recessive disease; is a nephrocalcinosis; is a amelogenesis imperfecta
